Organism: Xenopus tropicalis
Source: Gene Ontology annotations
Aspect: molecular function
Evidence codes: IBA biological aspect of ancestor; IEA electronic annotation; ISS sequence or structural similarity

Genes annotated directly (1):
- agmo: enables, IEA; ISS; IBA

GO term: glyceryl-ether monooxygenase activity
Catalysis of the reaction: 1-alkyl-sn-glycerol + O2 + (tetrahydrobiopterin/tetrahydropteridine) = 1-hydroxyalkyl-sn-glycerol + H2O + (dihydrobiopterin/dihydropteridine).
Identifier: GO:0050479
Parent terms: is a oxidoreductase activity, acting on paired donors, with incorporation or reduction of molecular oxygen, reduced pteridine as one donor, and incorporation of one atom of oxygen
